TTC9 (Homo sapiens): relations recorded in curated interaction databases

TTC9 interacts with MAPT (IntAct) [PMID 35063084]; MBNL1 (BioGRID) [PMID 35831314]; NUP98 (IntAct/BioGRID) [PMID 30021884]; PRIMA1 (BioGRID) [PMID 33961781].